stabilization of membrane potential
Macaca mulatta, Gene Ontology annotations

The accomplishment of a non-fluctuating membrane potential, the electric potential existing across any membrane arising from charges in the membrane itself and from the charges present in the media on either side of the membrane.

Identifier: GO:0030322
Parent terms: is a regulation of membrane potential
Aspect: biological process
Evidence codes: IEA electronic annotation

Genes annotated directly (2):
- CLCN2 (chloride voltage-gated channel 2): involved in, IEA
- KCNN4 (potassium calcium-activated channel subfamily N member 4): involved in, IEA
